Gene list: SCOC-AS1
Species: Homo sapiens
Database: Enrichr library lncHUB lncRNA Co-Expression
Set type: genes whose expression correlates most with the named gene across public RNA-seq samples
Resource: https://amp.pharm.mssm.edu/lnchub/

Genes (100):
AARSD1, ARL6IP4, ATP5ME, B3GNT4, BLOC1S1, BRICD5, BSCL2, C16orf86, CCDC106, CCDC12, CCS, CDPF1, CEMP1, COMMD4, COQ10A, COX17, COX4I1, DEMA1, DEXI, DIABLO, DMAP1, EDF1, ELOB, EMC9, ENKD1,
FAM228B, FBXL15, FBXL9P, FDX2, FKBP2, FLYWCH2, GADD45GIP1, GNPTG, HCFC1R1, HEXIM2, HINT2, IFI27L1, IFI27L2, IFT27, LENG1, LIN7B, MAP3K12, MBLAC1, MDP1, MICOS13, MRPL27, MRPL28, MRPL54, MYL5, NAT14,
NDUFA1, NDUFA11, NDUFA13, NDUFA2, NDUFA3, NDUFAF3, NDUFAF8, NDUFB1, NDUFB10, NDUFB8, NDUFC1, NDUFS7, NPIPA8, OGFOD2, PAM16, PDZD7, PET100, PEX39, PMFBP1, PNKP, POP5, PPCDC, PTGES3L-AARSD1, QTGAL, RAB24,
REX1BD, RNASEH2C, RNASEK, RNASEK-C17orf49, RNF25, SCRN2, SNRNP35, STOML1, STX8, TERF2IP, TMEM175, TMEM208, TMEM219, TRAPPC1, TRAPPC2L, TRMT112, TSR3, TZMP1, UBL5, UQCC5, USP50, WASHC3, WDR83, XTBD1, ZNF688
